# activation of immune response

Organism: Homo sapiens
Source: Harmonizome dataset GO Biological Process Annotations 2015
Set type: biological process

Any process that initiates an immune response. (Gene Ontology, GO_0002253)

Genes (343):
C1S PRKCE MAP2K3 AIM2 CACNB3 TLR7 PAK3 STING1 UBE2D2 C8G DUSP3 HLA-DRA PIK3AP1 PGLYRP2 CFHR1 MAP3K7 LBP TLR8 CTSK ITK MYD88 RPS6KA3 JUN TRAT1 TLR5
RPS27A PAK2 IFI16 LCK SH2B2 CACNB4 CYLD PSEN2 RBCK1 HSP90B1 BCL2 WIPF3 LYN VAV2 VASP SIN3A CFL1 STK11 PRKCD C1RL MAPKAPK2 ACTR2 ABI1 CLU MALT1
PGLYRP3 CD55 NOD1 PIK3C3 CGAS CSK FCER1G ZAP70 SARM1 UBA52 C1QC FCN3 LCP2 SLA2 UBE2N RIPK1 ADAM8 CHUK CFD ARPC1A NCKIPSD IRAK4 TAB1 MAP2K1 TRAF6
PRKCQ VAV3 PDE4D CRK CTSS BTN3A1 RGCC YES1 MYH2 C3 REG3G ATF1 TLR4 MYO10 HLA-DQA2 TLR3 PELI1 HCK SKAP1 GPLD1 ENAH KRT1 FFAR2 PTPRC FCGR2A
BLK HLA-DQB1 THY1 MEF2C PPP2R5D NCKAP1 PLA2G6 PRKD2 CREB1 IRF7 HLA-DQB2 CD14 HLA-DPB1 C8B UBC MYO1G TAB3 FADD TICAM1 PAG1 FGR ITCH CD79A SYK HSP90AB1
TRIL SRC C2 BIRC2 NLRC4 PIK3R2 PAK1 TNFRSF21 MAPK10 RIGI NFATC2 DUSP7 TLR2 C1R C3AR1 NCKAP1L CTSL C1QA FCGR1A CARD9 CFI CR1 CD79B PGLYRP4 MAPK8
RPS6KA5 BIRC3 BAIAP2 CD46 THEMIS2 CR2 VAV1 HLA-DRB3 RIPK3 MAPK14 ITGAM IKBKG GATA3 BAX HSPD1 TEC BTK CD38 ARPC2 NCK1 KLHL6 SPG21 NFKB1 ITPR2 RIPK2
HLA-DPA1 CD36 FCGR3A DUSP6 FCN2 SERPING1 IRAK1 CD28 PELI2 PTPN6 UBE2D1 DUSP4 THEMIS ABL1 CD247 IRAK3 DMBT1 MASP1 ITGB2 CFHR5 ACTG1 ACTR3 WASL TNIP2 LGMN
NFAM1 ATF2 TAB2 C5AR1 HLA-DRB5 ELK1 PDE4B CD3G CLEC7A MICB MNDA MBL2 DOCK1 CFP VSIG4 UBB PTK2 ACTB PSEN1 BCL10 C1QB WAS CD3D TLR9 HSP90AA1
PRKCB FCN1 PIK3CB FYB1 MAP2K7 FYN WASF2 ITPR3 PIK3R1 IRF3 IKBKB PLCG1 PIK3CD MEF2A CD86 RAC1 CARMIL2 TLR10 TNIP3 MAPK7 MAPKAPK3 CNPY3 CTLA4 FOS BMX
PTEN CD19 LIMK1 NFKBIB C7 PLEKHA1 C8A PLD2 TLR6 LAT RPS6KA2 MAP2K2 RELA CD3E OTULIN LY96 LSM14A MAP3K1 CD4 MARCO FOXP3 NFKBIA INPP5D SUSD4 MYO1C
STOML2 IFIH1 RFTN1 MAPK11 TNIP1 CFB MAVS C6 LIME1 HLA-DRB1 RPS6KA1 MAPK1 ELMO1 TANK TXK PIK3CA ARPC3 C1QBP MAPK9 PLPP4 PYCARD CDC42 PIK3R4 NOD2 NFKB2
C4BPB UBE2D3 LAT2 CDK1 PDPK1 BCAR1 PLCG2 TRAF3 GRB2 CFH GRAP2 CRP RNF31 ELMO2 PGLYRP1 TNFAIP3 IKBKE TLR1 TIRAP UNC93B1 ARPC5 CTSB HLA-DRB4 MAP2K6 IRAK2
S100A14 TBK1 BRK1 C9 CARD11 WIPF2 COLEC12 ITPR1 MAPK3 C4BPA CASP8 C5 MASP2 WIPF1 CYFIP2 MAP2K4 TRIM5 LAX1

Link: http://amigo.geneontology.org/amigo/term/GO:0002253
